# CEBPG (CCAAT enhancer binding protein gamma)

Organism: Homo sapiens
Source: ChIP-Atlas target genes
Method: ChIP-seq peaks within 1 kb of the transcription start site, averaged over public experiments; at most 1,000 genes are listed

Genes ranked by mean peak score (1000):
PDAP1, BUD31, LZTFL1, PTPN12, GZF1, MPG, RAD23B, TMEM9, CLPB, NFE2L2, GOT1, ETFDH, C4orf46, KNL1, GPR153, NDUFS4, WHR1, DXO, MRPS15, DDIT4, NUP35, ABT1, SLC7A11, COTL1, SARS1,
MRPS30, ABHD16A, ATG7, TIMM44, KLHL12, YARS1, S100PBP, ATF3, ATP5IF1, NCOA7, IARS1, TXNDC12, BTF3L4, LRIF1, STK40, CLGN, ZNF641, BRCA1, ATP5MC2, ERI1, SHMT2, TBL1X, CHMP4C, ARMC12, DBI,
C2orf76, CBX4, SCLT1, C4orf33, PUSL1, ACAP3, RRBP1, EIF1, TANK, DDIT3, UBB, P4HB, TRIB1, PYCR1, PARD6A, ACD, PLEKHG2, ESCO1, PEAK1, HMG20A, DCUN1D5, PGAP2, ADGRG3, ETF1, RPL13A,
RSL24D1, EIF2S3, RHOQ, ATP6V1E2, CEBPG, HSPA9, ABCF2, ABLIM2, NDUFS7, UBR4, MIDEAS, RPL23, EIF4A1, TARS1, TRIB3, ARHGAP45, ARNT, SNX27, HIPK3, SLC1A5, CLDN12, GHITM, SPRY4, LYRM1, DCUN1D3,
ABCG1, EXOC6, RPRD2, RBM45, RPL24, GFOD1, PEX16, CYP19A1, TSEN15, PHF3, XBP1, CSTF1, AURKA, STRIP1, BEST1, NSUN4, RPL9, NFKBIA, LIAS, CARS1, HMGN4, GMCL1, CHD1, PCF11, TPT1,
ULBP1, NFX1, FBXO48, APLF, ASNS, SMIM14, CUL2, DRAM1, COQ5, RSU1, DDX19B, AARS1, SESN2, CLIC4, HNRNPF, PLEKHH3, CASS4, ISG20, EID1, SIAH1, GTPBP2, CHAC1, EEF1AKMT1, CHCHD5, MARS1,
ARHGAP9, MC3R, HERPUD1, HSD17B7, RFFL, ZBTB44, PREPL, CAMKMT, CARD9, IL6R, MATCAP2, ANLN, NISCH, CFAP107, JMY, MRC2, WASF1, CDC40, RC3H2, SH2B3, SLC45A4, COQ7, TIGD2, SEPTIN2, HDLBP,
TCF3, BDP1, ZNF460, XPOT, MTO1, HDAC11, ALPK1, MTHFD1L, UBE2F, POLQ, EEF1AKMT4-ECE2, EEF1AKMT4, ALG3, CCNG2, TCN1, MTHFD2, GARS1, ISL2, SLC9B1, LIN37, WASHC5, NSMCE2, NDRG1, ZNF280A, CTH,
ZNHIT2, PNN, SCOC, INHBE, DNM2, ALG13, PSMB4, E4F1, SOAT1, ZFP69B, SLC40A1, PRPF38A, ORC1, COQ10B, COX18, KLHL15, BCL6, HDAC5, NGLY1, HSD17B11, RNF149, NUPR1, BCAT1, TMEM267, SGTA,
SOCS2, CALCOCO2, PSMB5, TRUB1, TBCCD1, DNAJB11, IPMK, CISD1, KRTAP2-4, DLX1, FNBP4, KDM3A, LARS2, PPP1R15B, TMEM222, IL23A, ARHGAP24, LRIG2, HLCS, MAN1C1, HNRNPH1, EIF2S2, ACSL1, IRF2, PDLIM7,
PGC, ENPP3, CCDC9, PDGFRA, PSAT1, SH3BP2, WDR7, C1RL, COX8A, SLC38A1, ZNF766, HIC2, HPGDS, ATXN1L, KLHL24, POC1A, HES4, MLLT11, CDC42SE1, MBNL1, XRN2, UBE2D3, IQCB1, EAF2, PCK2,
NRL, PLTP, CUEDC1, ZNF221, CDC7, GPT2, UGP2, NFIL3, MBD4, IFT122, PHGDH, STAU1, DDX27, PHPT1, VPS45, RPA3, PACSIN2, H2BC13, H2AC13, RPS3A, DAGLB, RSRP1, H2BC8, H2AC8, PNP,
TSPAN31, EFR3A, STAT6, LARS1, ADRM1, CEP70, LTBR, CHPT1, CXCL2, GPR137, USP36, PAFAH2, BLTP3A, FBXO32, TXNDC9, FLOT1, LOC400499, EIF4EBP1, APOLD1, NARS1, SLC3A2, TIMM13, WDPCP, MDH1, TRAPPC6A,
BLOC1S3, E2F2, DUSP23, USP3, TRMT44, ACOX3, HAL, SDHAF1, MTRNR2L8, SACK1A, MVB12A, CHD2, BST2, SCAND3, MTRNR2L2, RAN, ADAR, PALMD, CCDC90B, PRR13, MAD2L1BP, TARBP2, MAP3K12, FUT5, C3orf86P,
CNOT12, ZNF268, SMG8, POLI, AHCYL1, CAMK2G, MIB1, OXNAD1, DPH3, KDM6B, P2RY8, ASB15, CDKL4, SERPINF1, H2AZ1, MDP1, PRRG4, MOSPD3, MEIS1, LTN1, RPL34, TBC1D13, DDRGK1, NOL11, DHPS,
PPIG, H2BC15, H2AC15, EPRS1, CSTA, UBQLN1, G3BP1, SH3BGR, DMAC2, CIROZ, HK1, PAK1, DKC1, PRMT5, CRYAB, HOXB9, SUMF2, ZBTB10, IDH1, INPP5B, PUS10, PEX13, RHBDD2, MAL2, FUT3,
CLCN3, PPP6R1, SLC33A1, TAL1, SERPINB1, LCMT1, DCTN6, LMNB1, CFAP418, TNFRSF10B, PRRC2A, XRCC5, ASCC3, SKA1, SSBP1, BTG1, NCEH1, SEPHS2, TTC3, SETD3, CCNK, TSFM, TNFSF4, TM2D2, ADAM9,
RDH11, NR1H3, CDCP2, ANKRD13D, ASNSD1, ASDURF, PSMA1, NECAP1, TMBIM4, LMO4, TMIGD3, ADORA3, BCAS2, LRRC8D, SLC7A1, TXNDC11, EPB41, FUT1, FGF21, NRDC, HBP1, SLTM, SDHAF3, DLD, METTL14,
IL20RB, TMEM140, H2AZ2, CAPS2, PHLDB1, RPS27, WDR25, WARS1, DLX4, PDP2, NADK, PAF1, LUC7L2, UBE2I, ZBTB38, SECISBP2, SULT2A1, ALG8, SNX21, HAUS6, TPD52L2, VBP1, HSPBP1, ZC3H12C, TNFRSF1A,
FAM227B, DTWD1, ATP2C1, C1GALT1, TREML2, PPARD, ZCCHC3, SULT1A4, SULT1A3, CCNL1, H4C4, FAM241A, ZNF571, ZNF540, SH2B2, PRRC2B, TUT4, MON1A, UBE4A, ZBED3, YBX3, HERPUD2, EPS15, LARP1, CHAF1A,
TRPM7, RABEPK, SPX, LOC100421372, HSPA14, CDNF, STMP1, SGCG, MRPL55, CHMP2A, SLC1A4, AKTIP, B3GAT3, MED28, RACK1, H3C15, H3C14, IMPDH2, TDP2, ACOT13, ZNF687, GRB10, FMC1-LUC7L2, FMC1, COX20,
VPS4B, ZMAT2, CTSC, H4C15, H4C14, SREBF2, CYP24A1, RNF44, RMDN2, SLF2, CHN2, VNN3P, DRC8, BRD4, ZFAND3, RPL26, CAMP, ZCWPW2, AZI2, NDUFA12, CASP9, C5, SPR, RAB7A, FDXR,
PLRG1, C19orf48P, AIG1, PCBP1, NOD2, MLH1, EPM2AIP1, RHPN1, MAP3K8, ANP32B, SUPV3L1, RBM7, C11orf71, SUGP2, ARMC6, IWS1, PRDX4, SLC35D1, USP43, C4BPA, ZMYM4, RPS6KB2, FADS2, FADS1, IFI16,
PARD6B, SENP7, PCBP2, PRKN, PACRG, OGDH, AGK, PPARGC1A, RBM4, RAPGEF2, GPR108, DDX42, CCDC47, VLDLR, GALNT11, EBPL, RARA, CATSPERZ, UBE2J1, MAEL, SMIM30, BMF, SKIDA1, AFG2B, NTMT1,
GATM, DDX21, RAB33B, CYREN, PDS5A, NIPA2, DNAJA3, EXOC6B, SLC17A5, HMBS, TMEM14C, GPAT3, PCNX4, SPOCK2, SLC6A9, PER1, LOX, ZNF821, ELF1, JDP2, GBA1, SGPP1, ITPRIP, UTP14C, AGER,
FYN, FGA, COXFA4L2, TMEM205, CCDC159, RABIF, FOSB, UBE2B, CDKL3, AP1AR, ANGPTL8, ZNF429, FAM110A, ZNF181, ZNF566, CTR9, FAM53C, CDC25C, RNF7, H2BC4, H2AC6, ST7, CCNB1IP1, UNC93A, HINT2,
AJUBA, HAX1, RNF114, CNOT1, ZNF888, CCDC174, SENP8, MYO9A, DCAF11, ZCCHC8, RPL31, MOCS3, DPM1, MST1, NAB2, CD68, NBR1, PYROXD1, MICALL1, ENGASE, HEATR5B, GPATCH11, ZNF510, RTN4, LSM14A,
CYSTM1, WDR74, SACM1L, NPAS4, CCR6, FBXL13, ARMC10, XRN1, PNPLA8, OR8G2P, ATP2B4, NSFL1C, CEP162, RBM10, NDUFB11, ARIH2, HGSNAT, CELF1, TBC1D17, AKT1S1, TOMM5, LONRF3, CBS, FAM219B, OTUD7A,
RABGEF1, MPV17L2, SCAF1, ELP3, FGG, DTX2, PCDHGB4, KIFC3, DGCR8, ABCA8, EHF, SP2, VGLL4, TRMT112, RAP1A, PRDX5, MATCAP1, LOC102724560, STAR, BSN, EXOSC9, KDM4A, NDUFB6, CENPH, FREM1,
MARK2, PIK3R3, OGFOD2, ITGB3BP, EFCAB7, POLG, SLC39A14, RRAGB, PLD3, C19orf47, TTC28, PRCP, DDIAS, CCND3, HPR, PFN1, NIBAN1, VSNL1, RHBDD1, POLR1H, ZNF230, ERP29, SPOP, SPATA1, TMCO6,
LYN, IL1RAP, SLC25A28, HSD17B4, TBP, PSMB1, TSPAN1, URB1, TREM1, TAF15, REEP6, PCSK4, RGS3, TUBE1, POLD3, FAM229B, JAML, CYCS, AGT, MED30, MRPL15, TRIM2, GOLGA5, TINAGL1, HOOK2,
C18orf32, TRIM7, MYL6, DOC2B, DHCR7, NUMB, ZNF274, KEAP1, APOA2, SULT2B1, NQO2, TBC1D25, SUN3, STC2, DIRAS3, PTP4A1, NFKBIL1, HNRNPA3, ATP6V1G2, WHAMM, ATP9B, KIAA0232, STAT1, MBIP, AKR1C1,
ZNF638, SLC26A4, PNPT1, CDC42, CLDN14, ENTPD4, RGL1, RCBTB2, SLC25A18, ETV6, GBE1, RAB37, HOXA3, VTN, ANXA4, AAK1, SLC22A15, AP2B1, EBLN1, PGK1, KANSL1L, OSGIN2, GOLT1A, CPSF6, TMEM14B,
PLXNB1, ZC3HAV1, RPS24, KPNA7, CNIH4, MYPOP, CREB5, HMGB2, RNF40, ODF2, CFAP119, ENSA, PANK1, NIBAN2, HBS1L, SHH, CALD1, ING4, RASGRP3, IFRD1, RASGRP2, SNX10, FBXL18, GORASP2, SMOC1,
RNF39, CRKL, ARL14EPL, VEGFA, PPIF, SNRPN, NUP153, TF, AKR1C2, PRKCZ, CAST, HP, FGL1, CSDE1, ARPC5, NSDHL, CETN2, H2BC12, H2AC12, TAF1D, BKGD, PYCR2, GPAM, RNPS1, SLC25A36,
ARAP3, NFKBIZ, USP54, GREB1, CEP20, VMAC, NDUFA11, SREK1, MORF4L2, GLTPD2, TMEM268, RPL23A, UBAP1, KRT23, TMX4, LILRA2, IRF2BP1, TK1, TIPRL, RNF41, APRT, GCKR, FNDC4, PGM2L1, EXOC3L4,
GDPD1, ERVMER34-1, RALGDS, OGT, PKDCC, ZC3H11D, SARDH, AGA, SARM1, RIMKLB, ALDH2, TRIM74, PROCA1, C11orf65, SMPDL3B, SPATA2, SEC11A, PTPRG, CDC42BPA, SLC38A2, IL21R, MNT, GTF3C2, SIAH2, SF3B5,
PHC3, SERPINB8, G0S2, NINJ1, TUBGCP3, MXD1, EFNA1, ADM2, ZNF44, MARCHF2, SYN3, AGTRAP, FKBP9, TMEM182, SLC67A2, DESI2, CFLAR, RAB3IP, CCR7, PHB2, XKR7, PRKACA, TRIM56, HNMT, RCL1,
LCLAT1, KMT5C, BRAF, FOXA2, UQCRB, PPCDC, CIPC, ZNF548, CEP164, ZNF436, RBPJ, JADE1, MAP1LC3B, FBXO31, PMM1, BANP, ZBTB24, GM2A, IQSEC3, H2BC21, H2AC21, H2AC20, COL21A1, CRCP, SMIM13,
GGNBP2, SLC2A14, ASB13, TNFRSF9, TRAPPC5, ABHD1, TRPM6, F7, RNF19A, EXOSC8, NR1H2, RUVBL1, RPL37, TSNAXIP1, RANBP10, SAV1, SEC62, LOC730098, LRMDA, NMT1, DCAKD, SUCLG1, SEC16A, C9orf163, EIF5B
